# spastic tetraplegia, thin corpus callosum, and progressive microcephaly

Organism: Homo sapiens
Source: Rat Genome Database disease ontology annotations
Evidence codes: IAGP association of genotype and phenotype; ISS sequence or structural similarity

An autosomal recessive intellectual developmental disorder characterized by neonatal or infantile onset of spastic tetraplegia, thin corpus callosum, progressive microcephaly, and severely impaired global development that has material basis in homozygous or compound heterozygous mutation in the SLC1A4 gene on chromosome 2p14.

Genes annotated directly (1):
- SLC1A4 (solute carrier family 1 member 4): IAGP from ClinVar; IAGP from OMIM; IAGP from ClinVar PMID:25741868; 2 more

Identifier: DOID:0070537
Synonyms: SLC1A4-related condition; SPASTIC TETRAPLEGIA-THIN CORPUS CALLOSUM-PROGRESSIVE POSTNATAL MICROCEPHALY SYNDROME; SPATCCM
Parent terms: is a autosomal recessive intellectual developmental disorder; is a microcephaly; is a hereditary spastic paraplegia; is a Agenesis of Corpus Callosum
